aortic valve development
Mus musculus, Gene Ontology annotations

The progression of the aortic valve over time, from its formation to the mature structure.

Identifier: GO:0003176
Parent terms: is a semi-lunar valve development
Child terms with annotated genes: aortic valve morphogenesis (30)
Aspect: biological process
Evidence codes: IEA electronic annotation; IGI genetic interaction; IMP mutant phenotype; ISO sequence orthology

Genes annotated directly (8):
- Tnfrsf1b (tumor necrosis factor receptor superfamily, member 1b): involved in, IGI with Tnfrsf1a PMID:26491108
- Bmp2 (bone morphogenetic protein 2): acts upstream of or within, IMP PMID:16730346
- Pcdha9 (protocadherin alpha 9): acts upstream of or within, IMP PMID:34888534; ISO PMID:34888534
- Tnfrsf1a (tumor necrosis factor receptor superfamily, member 1a): involved in, IGI with Tnfrsf1b PMID:26491108
- Rbpj (recombination signal binding protein for immunoglobulin kappa J region): involved in, IMP PMID:26491108
- Nfatc1 (nuclear factor of activated T cells, cytoplasmic, calcineurin dependent 1): involved in, IMP (part of heart valve development; occurs in secondary heart field) PMID:22300732
- Tbx20 (T-box 20): involved in, IMP PMID:15843409; IEA
- Bmpr2 (bone morphogenetic protein receptor type 2): involved in, IMP PMID:12441304

Further genes annotated to more specific terms (28):
Adamts19 Adamts5 Axin2 Bmp4 Dll4 Efna1 Eln Emilin1 Gata3 Gata4 Gata5 Hey1 Hey2 Nos3 Notch1 Rb1 Rhoa Robo1 Robo2 Slit2 Slit3 Smad2 Smad6 Sox9 Tgfb1
Tgfbr2 Tie1 Twist1
